dopamine beta-hydroxylase deficiency
Homo sapiens, DISEASES (Jensen lab), knowledge channel; confidence from 1 to 5

An inherited metabolic disorder characterized by decreased beta-hydroxylation of dopamine in nerves resulting in impaired autonomic noradrenergic neurotransmission and clinical features including severely decreased norepinephrine levels, orthostatic hypotension, ptosis, nasal stuffiness, and delayed eye opening that has material basis in autosomal recessive inheritance of homozygous or compound heterozygous mutation in the dopamine beta-hydroxylase gene (DBH) on chromosome 9q34.

Identifier: DOID:0090145
Synonyms: congenital dopamine beta hydroxylase deficiency; dopamine b-hydroxylase; noradrenaline deficiency; norepinephrine deficiency; orthostatic hypotension 1; ORTHYP1
Parent terms: is a inherited metabolic disorder; is a Orthostatic Hypotension

Genes annotated directly (1):
- DBH (dopamine beta-hydroxylase): confidence 5, MedlinePlus
